Set: Agammaglobulinemia
Species: Homo sapiens
Database: Harmonizome dataset DISEASES Text-mining Gene-Disease Association Evidence Scores 2025
Description: A B cell deficiency that is caused by a reduction in all types of gamma globulins. (Human Disease Ontology, DOID_2583)
Set type: disease
Association: gene-disease associations from automated text-mining of biomedical literature
Measurement: association by text-mining

Genes (757):
BTK, CD19, TNFRSF13B, CD4, LRBA, CD27, CD8A, TNFRSF13C, CR2, TNFSF13B, ICOS, CD40LG, SH2D1A, PLCG2, CD38, DOCK8, IFNG, NFKB2, CTLA4, BLNK, CD40, ITK, IL2, RAG1, CD28,
LOC102723407, TNF, BCR, IL10, FCGR3A, SYK, IL6, CXCR5, CAMLG, FCGR3B, CD79B, AICDA, IKZF1, ZAP70, FOXP3, IGLL1, BMX, CD22, TXK, NFKB1, CD5, RAG2, PLEK, PLEK2, ADA2,
ZBTB24, CXCR4, PIK3R1, CD79A, CSF3, IL4, DCLRE1C, STAT1, STAT3, CD81, CARD11, LYN, NCAM1, TLR9, CCR7, TNFRSF9, IL7R, CRP, FCGRT, IL21R, IRF2BP2, TNFRSF17, WAS, IL17A, ALB,
B3GAT1, AIRE, TTC7A, PTPRC, MAGT1, CD86, STXBP2, IL2RG, XIAP, CD70, CD80, PIK3CD, PRF1, IL7, IL1B, IKBKG, CD247, UNC13D, MYD88, LOC102723996, JAK3, CD69, GATA2, LRRC8A, FAS,
MSH5, IFNA1, CXCL12, SDC1, CARMIL2, TLR7, VPREB1, SELL, SRC, CD52, IRAK4, ADA, BCL6, FCRL5, CEL, TRNT1, VAV1, ICOSLG, SLAMF1, CSF2, IL15, CXCR3, TBX21, MME, PRDM1,
STAT5B, SPN, TOR1A, FCGR2B, GPRC5D, NHEJ1, TNFSF13, IL1A, RAC2, LCK, FCRL4, CD276, FASLG, CD34, IL2RA, IL5, ITGAX, LIG4, MOGS, IL12RB1, PRKCD, TLR3, MTOR, RASGRP1, PAX5,
IFNB1, PIK3CG, STX11, TNFRSF4, AKT1, FCGR2A, IL10RA, CACNA1B, LYST, IRF4, PGM3, C3, B2M, CXCL8, TLR4, PIK3CA, PIK3CB, UNC93B1, BACH2, TNFRSF8, NOD2, CTPS1, CD24, CXCL13, ATM,
CEP70, IL18, SERPINA1, LRRC8B, IFNGR2, IL22, LCP2, MALT1, TLR2, BLK, MS4A1, GZMB, IFNGR1, IL13, BCL2, CD1D, RFXANK, CCR6, PLCG1, CYBB, INSM2, CORO1A, TNFSF12, MBL2, ATP6AP1,
TMC8, PRTN3, TGFB1, AK2, SLAMF7, BCL10, NFKBIA, IKZF3, CCRL2, ITGB2, ACE2, RELB, MYOM2, CXCL10, KLRK1, NBAS, JAK1, TLR8, ARPC1B, TYK2, REL, CD274, PNP, PIGR, STAT5A,
FYN, TNFAIP3, IL21, TCF3, MPO, NCF1, MS4A2, LAMP1, DOCK2, IRF8, CD2, DNMT3B, CCR5, MPL, HLA-A, IRF7, CHUK, KMT2D, IL9, TNFRSF25, CARD9, TRAF3, ITGAM, GPT, TGM2,
PRKCB, RELA, PDCD1, CDCA7, IL3RA, TP53, TNFRSF1A, NLRP3, IFNAR1, IRAK1, STK4, SEC61A1, SLAMF6, ZNF341, TIMM8A, CFP, NCF4, CD84, CCL3, LRRC8C, CLEC16A, IRF3, IFIH1, NCF2, IFNA2,
POU2AF1, TEC, JAGN1, RNF31, CD33, CCL2, STIM1, CXCL9, LRRC8E, CASP10, SPI1, AP3B1, ELANE, CD55, IKZF5, IKBKB, C4A, CSK, CLEC7A, TLR5, CYBA, THPO, FCGR1A, TFRC, UNG,
FNIP1, MYC, CD1C, PECAM1, HCK, MOG, RAB27A, CCL19, MEFV, JCHAIN, ALG12, JAK2, IKZF2, CD7, PSTPIP1, NAALADL1, LY9, ZNF274, HELLS, SERPING1, HP, IL10RB, IL17F, PIK3C3, ACE,
TPP2, PTPN22, CD83, MVK, LRRC8D, INPP5D, HAVCR2, CD46, CD72, BCL2L1, ABL1, IGLL5, CD3G, IFNA17, ORC4, CIITA, STAT2, PRKDC, HLA-B, TLR1, ACTB, NLRP12, KIT, IL6R, MAP3K14,
DUSP5, CCL4, NLRC4, TAF7L, LAG3, SBDS, SLC39A7, GP6, HAX1, IL4R, IFNA8, IFNA4, RBCK1, IFNA10, IFNA6, ERVW-1, ITGA4, IFNA13, IBTK, IFNA21, CD180, IFNA5, CTNNBL1, IFNA16, CD3D,
IFNA14, IFNA7, TCL1A, TBK1, OR10X1, INS, ORAI1, FCRLA, LAT, IL2RB, EGFR, DEF6, DBR1, DKC1, TET2, TCL1B, GTF2I, NCR1, IL17RA, NFKBID, PTEN, DNAJC17, TBX1, DNTT, PIDD1,
ERVFRD-1, TIRAP, ERV3-1, CXCR2, GINS1, XBP1, FLT3, ACKR2, ITPKB, CD200, IFITM1, IFNAR2, SPINK5, FCN3, IL1R1, GRK3, CD1B, CD244, GRB2, GAPDH, LTA, ITGAE, SOCS1, TCN2, KLRB1,
FCER1G, RUNX1, ZNF587, PREB, RFXAP, RFX5, MCM4, TPO, ISG15, F2, IRF9, STING1, ICAM1, TRAF6, NBN, HLA-DQA1, WIPF1, CCL5, CD44, CFTR, EPO, FOXN1, EBF1, F3, ATP4A,
IL3, CDC42, CASP8, FUT4, CCL21, STX19, ATP12A, STAT4, C4B, CASP1, HLA-DRB1, SPPL2A, STAT6, RTEL1, CLEC1B, CD1A, GATA3, IL23R, CD1E, RABIF, KCNN3, FCAR, RORC, ENTPD1, CD58,
PXDN, LTBR, PXDNL, ZBTB14, TLR6, IL12RB2, CD37, SPIB, ARRB1, KLRC1, JUN, IL1RN, C1S, NT5E, RHOH, ERBB2, SH3KBP1, PTPN11, TIGIT, TMPRSS2, VWF, CD68, MAF, MUSK, CHD7,
VCAM1, RC3H1, TG, POMC, KLRD1, PDCD1LG2, C1R, MAPK3, EOMES, DNAJC21, ROR1, LTB, TNFRSF18, ITGAL, FOXO1, BANK1, OAS1, CSF3R, CSF1, FCER2, BCL2L11, TNFSF11, CD59, TNFRSF1B, RIPK1,
TNFSF4, PSMB9, HLA-DQB1, PLA2R1, PSMA7, SLC35C1, TSLP, CD163, GRAP2, IRF5, IDO1, DUSP1, CCL20, HLA-C, CRBN, CXCL1, CD160, FN1, NRAS, ARRB2, NCKAP1L, WDR1, SLC37A4, VMA12, ANXA5,
POLA1, CARD14, IL33, SASH3, MCL1, FCN2, SIGLEC1, PSMB8, AOC3, CD209, CCR9, NELFCD, TRIM21, DAPP1, CR1, CGAS, KLRG1, VMA22, MASP2, GZMA, EXTL3, CLEC12A, TK2, RNASEH2A, BTLA,
MSN, XRCC4, SAMD9L, MADCAM1, RAD50, CCBE1, KMT2A, ELF4, SH3BP5, MICB, IFNW1, G6PC3, GPT2, SIGLEC6, FLT3LG, TNFSF9, LMO2, GFI1, FGR, SLC46A1, CASP9, ARHGEF1, CEBPE, NBEAL2, TMC6,
NFATC1, NFKBIE, NOTCH1, TINF2, S1PR1, FCRL3, IL17RC, ANKRD26, ITIH4, EDAR, SAMD9, FURIN, ADAR, CD3E, KCNN4, PIK3R2, TNFRSF10A, NCK1, CDR2, CCR1, IRF1, LAMTOR2, SMARCAL1, POMP, EZR,
COLEC10, CXCR6, DDX41, RIPK2, PMS2, MUC1, MYSM1, CD93, SEC61B, ITCH, GPR183, MX1, TNFRSF11A, CAV2, CBL, DSG1, ZBTB32, OTULIN, C5AR1, KLRC2, DNMT3A, MASP1, LTF, ETV6, NFKBIB,
KRAS, CXCL11, HLA-E, EGF, CYBC1, CYP3A4, CSF2RA, TPMT, NCR2, CCR2, NIPAL3, FADD, TICAM1, RNASEH2C, MSLN, PIK3R3, BATF, KCNRG, RASGRP3, IL11, TYROBP, TCIRG1, IL6ST, CXCR1, PCSK7,
KRTAP1-3, POLE2, ITGB1, DNAH8, NLRP1, IKZF4, WAC, AIM2, NCR3, FCN1, KITLG, NIPAL2, NOD1, LILRB1, AFP, CCL17, NEIL3, THBD, CCND1, CACNA1E, ITGB7, BIRC3, FHL2, CAV1, NCOR2,
SAMHD1, MAVS, CCL11, DSG3, TOP2B, CNBP, ASPG, IGF1, CD74, SH2D3C, TREM1, LACC1, IDO2, RPS6KB2, HPRT1, LIG1, DIAPH1, FAAP24, CIB1, CSF1R, ITGA2B, TNFSF10, ADAMTS13, NIPAL1, CKM,
EIF2AK3, CX3CR1, USB1, CCR4, PSMA3, GAD2, CKB, CASP3, SHARPIN, HCST, CRLF2, KDM6A, ADAM17, CKMT2, GYPA, CKMT1B, CTAG1B, SELP, RDX, ANKRD54, CCR3, SIGLEC12, EDA, FCHO1, PTK2B,
ITGA2, EFR3B, TLR10, OAS2, FANCA, IL18BP, CD48
